Organism: Mus musculus
Source: Alliance of Genome Resources curated wild-type expression (part 1 of 11)
Aspect: anatomical structure
Further genes annotated only to more specific terms: 519

Genes expressed here (4820):
- 1700088E04Rik: (TS28, knock-in reporter) PMID:24194600
- 1810015C11Rik: (TS28, RNA in situ) PMID:16602821; (TS23, RNA in situ) PMID:16602821
- 2210408I21Rik: (TS28, knock-in reporter) PMID:24194600
- 2410002F23Rik: (TS28, RNA in situ) PMID:16602821; (TS23, RNA in situ) PMID:16602821
- 2510002D24Rik: (TS28, western) PMID:29571919; (TS27, RT-PCR) PMID:29571919; 1 more
- 2810037O22Rik: (TS28, RNA in situ) PMID:15226823
- 4833439L19Rik: (TS23, RNA in situ) PMID:16602821; (TS28, RNA in situ) PMID:16602821
- 4930507D05Rik: (TS28, RNA in situ) PMID:16602821; (TS23, RNA in situ) PMID:16602821
- 4930533K18Rik: (TS28, RNA in situ) PMID:15226823
- 4930563E22Rik: (TS28, knock-in reporter) PMID:24194600
- 4933409K07Rik: (TS28, RT-PCR) PMID:16901643; (TS28, RNA in situ) PMID:16901643; 2 more
- 4933427D14Rik: (TS28, knock-in reporter) PMID:24194600
- 9130024F11Rik: (TS22, RNA in situ) PMID:14681479; (TS22, RNA in situ) PMID:17953485
- 9630010G10Rik: (TS23, RNA in situ) PMID:16602821; (TS28, RNA in situ) PMID:16602821
- A1cf: (TS28, knock-in reporter) PMID:24194600
- A230006K03Rik (RIKEN cDNA A230006K03 gene): (TS28, RT-PCR) PMID:16404148
- A2m: (TS28, RNA in situ) PMID:16602821
- A330009N23Rik: (TS28, RNA in situ) PMID:16602821; (TS23, RNA in situ) PMID:16602821
- A330076H08Rik (RIKEN cDNA A330076H08 gene): (TS28, RNA in situ) PMID:16602821; (TS23, RNA in situ) PMID:16602821
- A930003A15Rik: (TS28, RNA in situ) PMID:15226823
- A930005G22Rik: (TS28, RNA in situ) PMID:15226823
- A930036K24Rik (RIKEN cDNA A930036K24 gene): (TS28, RNA in situ) PMID:15226823
- AA189760: (TS28, RNA in situ) PMID:15226823
- Aacs: (TS22, RNA in situ) PMID:14681479
- Aard: (TS28, knock-in reporter) PMID:24194600
- Aass: (TS28, RT-PCR) PMID:11163791; (TS22, RNA in situ) PMID:14681479
- Aatf: (TS23, RNA in situ) PMID:16602821; (TS28, RNA in situ) PMID:16602821; 2 more
- AB041806: (TS23, RNA in situ) PMID:16602821; (TS28, RNA in situ) PMID:16602821
- Abat: (TS22, RNA in situ) PMID:14681479
- Abca1: (TS28, knock-in reporter) PMID:24194600; (TS22, RNA in situ) PMID:14681479
- Abca2: (TS28, RT-PCR) PMID:22860215
- Abca3: (TS28, immunohistochemistry) PMID:16982851; (TS28, knock-in reporter) PMID:24194600; 1 more
- Abcb1a: (TS28, RNA in situ) PMID:16602821; (TS28, RT-PCR); 1 more
- Abcb1b: (TS28, RNA in situ) PMID:16602821
- Abcb6: (TS23, RNA in situ) PMID:16602821; (TS28, RNA in situ) PMID:16602821
- Abcb7: (TS28, RNA in situ) PMID:16602821; (TS23, RNA in situ) PMID:16602821
- Abcb8: (TS28, RNA in situ) PMID:16602821
- Abcb9: (TS22, RNA in situ) PMID:14681479
- Abcc4 (ATP-binding cassette, sub-family C member 4): (TS22, RNA in situ) PMID:14681479
- Abcc5 (ATP-binding cassette, sub-family C member 5): (TS22, RNA in situ) PMID:14681479
- Abcc9: (TS22, RNA in situ) PMID:14681479
- Abcd2: (TS22, RNA in situ) PMID:14681479
- Abcd3: (TS22, RNA in situ) PMID:14681479
- Abcf2: (TS22, RNA in situ) PMID:14681479
- Abcg1: (TS22, RNA in situ) PMID:14681479; (TS28, RT-PCR)
- Abcg2: (TS28, knock-in reporter) PMID:24194600
- Abcg4: (TS22, RNA in situ) PMID:14681479
- Abhd14a (abhydrolase domain containing 14A): (TS28, RNA in situ) PMID:15226823; (TS28, RT-PCR) PMID:14667578; 6 more
- Abhd4: (TS28, RNA in situ) PMID:16602821; (TS23, RNA in situ) PMID:16602821
- Abhd5: (TS28, RNA in situ) PMID:16602821; (TS23, RNA in situ) PMID:16602821
- Abhd8: (TS28, knock-in reporter) PMID:24194600
- Abi1: (TS28, RNA in situ) PMID:15226823; (TS28, RNA in situ) PMID:10995551; 1 more
- Abi2: (TS28, RNA in situ) PMID:10995551
- Abitram: (TS28, knock-in reporter) PMID:24194600
- Abl2: (TS28, western) PMID:9883720; (TS28, immunohistochemistry) PMID:9883720
- Abr: (TS23, RNA in situ) PMID:16602821; (TS28, RNA in situ) PMID:16602821
- Abracl (ABRA C-terminal like): (TS28, RT-PCR) PMID:15018818; (TS22, RNA in situ) PMID:14681479; 1 more
- Abt1: (TS22, RNA in situ) PMID:14681479
- Acaa2: (TS22, RNA in situ) PMID:14681479
- Acaca: (TS22, RNA in situ) PMID:14681479
- Acad11: (TS23, RNA in situ) PMID:16602821; (TS28, RNA in situ) PMID:16602821
- Acad8 (acyl-Coenzyme A dehydrogenase family, member 8): (TS22, RNA in situ) PMID:14681479
- Acad9: (TS22, RNA in situ) PMID:14681479
- Acadl: (TS22, RNA in situ) PMID:14681479
- Acadm: (TS23, RNA in situ) PMID:16602821; (TS28, knock-in reporter) PMID:24194600; 2 more
- Acadsb: (TS22, RNA in situ) PMID:14681479
- Acap1: (TS28, knock-in reporter) PMID:24194600
- Acap2: (TS28, RT-PCR) PMID:27330119
- Acap3: (TS28, RT-PCR) PMID:27330119; (TS28, RNA in situ) PMID:27330119
- Acat2: (TS22, RNA in situ) PMID:14681479
- Ace: (TS28, RT-PCR)
- Ace2: (TS26, immunohistochemistry) PMID:22289845
- Ache: (TS28, RT-PCR); (TS22, RNA in situ) PMID:14681479
- Ackr1: (TS28, RNA in situ) PMID:16602821; (TS23, RNA in situ) PMID:16602821
- Ackr2: (TS23, RNA in situ) PMID:16602821; (TS28, RNA in situ) PMID:16602821
- Ackr3: (TS23, RNA in situ) PMID:16602821; (TS28, RNA in situ) PMID:16602821
- Ackr4: (TS28, RT-PCR); (TS28, RNA in situ) PMID:16602821; 2 more
- Ackr5: (TS23, RNA in situ) PMID:16602821; (TS28, RNA in situ) PMID:16602821
- Acly (ATP citrate lyase): (TS28, knock-in reporter) PMID:14662765; (TS22, RNA in situ) PMID:14681479
- Aco1: (TS22, RNA in situ) PMID:14681479; (TS22, RNA in situ) PMID:17626619
- Aco2: (TS22, RNA in situ) PMID:14681479; (TS22, RNA in situ) PMID:17626619; 2 more
- Acot1: (TS22, RNA in situ) PMID:14681479
- Acot2: (TS22, RNA in situ) PMID:14681479
- Acot3 (acyl-CoA thioesterase 3): (TS22, RNA in situ) PMID:14681479
- Acot7: (TS22, RNA in situ) PMID:14681479; (TS28, RNA in situ) PMID:15226823; 2 more
- Acox1: (TS22, RNA in situ) PMID:14681479
- Acp1: (TS23, RNA in situ) PMID:16602821; (TS28, RNA in situ) PMID:16602821
- Acp2: (TS28, RNA in situ) PMID:16602821; (TS27, western) PMID:23780826; 4 more
- Acsbg1: (TS28, RNA in situ) PMID:16602821; (TS23, RNA in situ) PMID:16602821; 1 more
- Acsl1: (TS22, RNA in situ) PMID:14681479
- Acsl3: (TS22, RNA in situ) PMID:14681479
- Acsl4: (TS27, immunohistochemistry) PMID:10675551; (TS28, RNA in situ) PMID:10675551
- Acsl5: (TS28, knock-in reporter) PMID:24194600
- Acsl6: (TS22, RNA in situ) PMID:14681479
- Acsm2: (TS28, knock-in reporter) PMID:24194600
- Acss1: (TS22, RNA in situ) PMID:14681479
- Acss2 (acyl-CoA synthetase short-chain family member 2): (TS22, RNA in situ) PMID:14681479
- Acta1: (TS28, RT-PCR)
- Actc1: (TS22, RNA in situ) PMID:14681479; (TS23, RNA in situ) PMID:16602821; 1 more
- Actg1: (TS28, knock-in reporter) PMID:24194600; (TS28, RNA in situ) PMID:16602821; 1 more
- Actl6a (actin-like 6A): (TS28, RNA in situ) PMID:16602821; (TS23, RNA in situ) PMID:16602821
- Actr10: (TS22, RNA in situ) PMID:14681479
- Acvr1 (activin A receptor, type 1): (TS28, knock-in reporter) PMID:24194600; (TS28, RNA in situ) PMID:16602821; 1 more
- Acvr1b: (TS28, RNA in situ) PMID:16602821; (TS23, RNA in situ) PMID:16602821
- Acvr1c: (TS28, RNA in situ) PMID:16602821; (TS28, knock-in reporter) PMID:24194600
- Acvr2a: (TS23, RNA in situ) PMID:16602821
- Acvr2b: (TS28, RNA in situ) PMID:16602821; (TS23, RNA in situ) PMID:16602821
- Acvrl1: (TS28, RT-PCR); (TS28, knock-in reporter); 2 more
- Ada: (TS28, RT-PCR)
- Adam10: (TS24, western) PMID:19213735
- Adam11 (a disintegrin and metallopeptidase domain 11): (TS28, RNA in situ) PMID:16602821; (TS28, knock-in reporter) PMID:24194600
- Adam17: (TS28, RNA in situ) PMID:11032903
- Adam2: (TS28, RT-PCR)
- Adam21: (TS28, RT-PCR)
- Adam22: (TS28, RT-PCR) PMID:30995482
- Adam23: (TS28, knock-in reporter) PMID:24194600; (TS28, RT-PCR) PMID:24589776; 1 more
- Adamts1: (TS22, RNA in situ) PMID:14681479
- Adamts15: (TS28, knock-in reporter) PMID:24194600
- Adamts18: (TS28, knock-in reporter) PMID:24194600
- Adamts4: (TS28, knock-in reporter); (TS28, knock-in reporter) PMID:24194600; 1 more
- Adamts5: (TS28, knock-in reporter); (TS28, RT-PCR); 1 more
- Adar: (TS22, RNA in situ) PMID:14681479; (TS28, knock-in reporter) PMID:24194600; 2 more
- Adarb1: (TS28, RNA in situ) PMID:16602821; (TS23, RNA in situ) PMID:16602821
- Adarb2: (TS22, RNA in situ) PMID:14681479
- Adat1: (TS22, RNA in situ) PMID:14681479
- Adck2: (TS28, knock-in reporter) PMID:24194600
- Adcy1: (TS28, knock-in reporter) PMID:24194600; (TS23, RNA in situ) PMID:15844169; 2 more
- Adcy2: (TS28, RNA in situ) PMID:16602821; (TS23, RNA in situ) PMID:16602821; 1 more
- Adcy3 (adenylate cyclase 3): (TS22, RNA in situ) PMID:14681479; (TS28, RT-PCR); 1 more
- Adcy4: (TS22, RNA in situ) PMID:14681479; (TS28, RT-PCR)
- Adcy5: (TS22, RNA in situ) PMID:14681479; (TS28, RT-PCR)
- Adcy6: (TS22, RNA in situ) PMID:14681479; (TS23, RNA in situ) PMID:16602821; 2 more
- Adcy7: (TS28, northern) PMID:9060410; (TS28, RT-PCR)
- Adcy8: (TS23, RNA in situ) PMID:15844169; (TS22, RNA in situ) PMID:17953485; 1 more
- Adcy9: (TS22, RNA in situ) PMID:14681479
- Adcyap1 (adenylate cyclase activating polypeptide 1): (TS23, RNA in situ) PMID:16602821; (TS22, RNA in situ) PMID:12417650
- Adcyap1r1: (TS27, RT-PCR) PMID:8892388; (TS28, RT-PCR) PMID:8892388; 1 more
- Add1: (TS28, RT-PCR) PMID:23055939
- Add2: (TS23, RNA in situ) PMID:21267068
- Adgra1: (TS28, knock-in reporter) PMID:24194600
- Adgrb2 (adhesion G protein-coupled receptor B2): (TS28, RT-PCR); (TS28, knock-in reporter) PMID:24194600; 1 more
- Adgre5: (TS28, knock-in reporter); (TS28, RT-PCR)
- Adgrl1: (TS28, RNA in situ) PMID:16602821; (TS23, RNA in situ) PMID:16602821
- Adgrl2: (TS28, RT-PCR) PMID:30995482
- Adgrv1: (TS28, knock-in reporter) PMID:24194600
- Adh5: (TS28, knock-in reporter) PMID:24194600
- Adh7 (alcohol dehydrogenase 7 (class IV), mu or sigma polypeptide): (TS21, RNA in situ) PMID:16047160; (TS28, RNA in situ) PMID:16047160
- Adipor1: (TS28, knock-in reporter) PMID:24194600; (TS28, RT-PCR)
- Adipor2: (TS28, knock-in reporter) PMID:24194600; (TS28, knock-in reporter); 1 more
- Adissp (adipose secreted signaling protein): (TS28, knock-in reporter) PMID:24194600
- Adk: (TS28, western) PMID:33863781; (TS22, RNA in situ) PMID:14681479; 3 more
- Adnp: (TS28, RNA in situ) PMID:16602821; (TS23, RNA in situ) PMID:16602821
- Adnp2 (ADNP homeobox 2): (TS28, RT-PCR) PMID:18179478
- Adora1: (TS28, RT-PCR); (TS28, knock-in reporter) PMID:24194600
- Adora2a: (TS28, RT-PCR); (TS23, RNA in situ) PMID:16602821; 1 more
- Adora2b: (TS28, RNA in situ) PMID:16602821; (TS28, RT-PCR); 1 more
- Adra1b: (TS23, RNA in situ) PMID:16602821; (TS28, RNA in situ) PMID:16602821
- Adra2a: (TS28, knock-in reporter) PMID:24194600; (TS23, RNA in situ) PMID:16602821; 1 more
- Adra2b: (TS23, RNA in situ) PMID:16602821; (TS28, RNA in situ) PMID:16602821
- Adra2c (adrenergic receptor, alpha 2c): (TS28, RNA in situ) PMID:16602821; (TS23, RNA in situ) PMID:16602821; 2 more
- Adrb1: (TS28, RT-PCR)
- Adrb2: (TS28, RNA in situ) PMID:16602821; (TS23, RNA in situ) PMID:16602821
- Adrb3: (TS23, RNA in situ) PMID:16602821; (TS28, RNA in situ) PMID:16602821
- Adsl: (TS23, RNA in situ) PMID:16602821; (TS28, RNA in situ) PMID:16602821; 1 more
- Afap1l2: (TS28, knock-in reporter) PMID:24194600
- Aff2: (TS28, RNA in situ) PMID:16602821; (TS23, RNA in situ) PMID:16602821; 1 more
- Aff3: (TS21, RNA in situ) PMID:12079280; (TS28, RNA in situ) PMID:16602821; 2 more
- Aff4: (TS22, RNA in situ) PMID:14681479
- Afg2a (AFG2 AAA ATPase homolog A): (TS28, knock-in reporter) PMID:24194600
- Agap1: (TS23, RNA in situ) PMID:16602821; (TS23, RNA in situ) PMID:21267068; 1 more
- Agbl1: (TS28, RNA in situ) PMID:16602821; (TS28, RT-PCR) PMID:16952463; 1 more
- Agbl2: (TS28, RT-PCR) PMID:16952463
- Agbl3: (TS28, RT-PCR) PMID:16952463
- Agk: (TS22, RNA in situ) PMID:14681479
- Agpat1: (TS28, knock-in reporter) PMID:24194600
- Agpat5: (TS22, RNA in situ) PMID:14681479
- Agt: (TS28, RNA in situ) PMID:16602821
- Agtpbp1: (TS28, RNA in situ) PMID:16602821; (TS28, RT-PCR) PMID:16952463; 1 more
- Agtr1a: (TS28, RNA in situ) PMID:16602821; (TS23, RNA in situ) PMID:16602821
- Ahctf1: (TS23, RNA in situ) PMID:16602821; (TS28, RNA in situ) PMID:16602821
- Ahi1 (Abelson helper integration site 1): (TS28, immunohistochemistry) PMID:18785627
- AI606473: (TS22, RNA in situ) PMID:14681479
- AI837181: (TS28, knock-in reporter) PMID:24194600
- Aif1: (TS28, immunohistochemistry) PMID:26063905; (TS28, immunohistochemistry) PMID:18366138
- Aifm2: (TS28, RNA in situ) PMID:16602821; (TS23, RNA in situ) PMID:16602821
- Aifm3: (TS28, RT-PCR) PMID:30995482
- Aire: (TS22, RNA in situ) PMID:12466854
- Ajap1: (TS28, knock-in reporter) PMID:24194600
- Ak2: (TS22, RNA in situ) PMID:14681479; (TS28, RT-PCR)
- Ak3: (TS22, RNA in situ) PMID:14681479
- Ak4: (TS22, RNA in situ) PMID:14681479; (TS23, RNA in situ) PMID:16602821; 1 more
- Akap10: (TS28, RNA in situ) PMID:16602821; (TS23, RNA in situ) PMID:16602821; 1 more
- Akap11: (TS28, knock-in reporter) PMID:24194600
- Akap12: (TS23, RNA in situ) PMID:16602821; (TS28, RNA in situ) PMID:16602821
- Akap6: (TS23, RNA in situ) PMID:16602821; (TS28, RNA in situ) PMID:16602821
- Akap8: (TS22, RNA in situ) PMID:14681479; (TS23, RNA in situ) PMID:16602821; 1 more
- Akap8l: (TS23, RNA in situ) PMID:16602821; (TS28, RNA in situ) PMID:16602821
- Akap9: (TS23, RNA in situ) PMID:16602821; (TS28, RNA in situ) PMID:16602821
- Akna: (TS28, RNA in situ) PMID:16602821; (TS23, RNA in situ) PMID:16602821; 2 more
- Akr1a1: (TS22, RNA in situ) PMID:14681479
- Akr1b1 (aldo-keto reductase family 1 member B): (TS22, RNA in situ) PMID:14681479
- Akr1b8: (TS28, knock-in reporter) PMID:24194600
- Akt1: (TS28, RNA in situ) PMID:16602821; (TS27, western) PMID:20596079; 2 more
- Akt2: (TS23, RNA in situ) PMID:16602821; (TS28, RNA in situ) PMID:16602821
- Akt3: (TS28, RNA in situ) PMID:16602821; (TS23, RNA in situ) PMID:16602821
- Alas2: (TS28, RT-PCR)
- Aldh18a1: (TS22, RNA in situ) PMID:14681479
- Aldh1a2: (TS23, RNA in situ) PMID:20081195; (TS24, RNA in situ) PMID:20081195
- Aldh1a3: (TS22, RNA in situ) PMID:14681479
- Aldh1l1: (TS28, knock-in reporter) PMID:24194600; (TS22, RNA in situ) PMID:14681479
- Aldh2: (TS22, RNA in situ) PMID:14681479
- Aldh4a1: (TS22, RNA in situ) PMID:14681479
- Aldh6a1: (TS28, RNA in situ) PMID:16602821; (TS23, RNA in situ) PMID:16602821
- Aldh7a1: (TS23, RNA in situ) PMID:16602821; (TS22, RNA in situ) PMID:14681479; 1 more
- Aldoa: (TS22, RNA in situ) PMID:17626619; (TS22, RNA in situ) PMID:14681479; 1 more
- Aldob: (TS22, RNA in situ) PMID:17626619
- Aldoc: (TS28, RNA in situ) PMID:16602821; (TS22, RNA in situ) PMID:14681479; 2 more
- Alg10: (TS28, knock-in reporter) PMID:24194600
- Alg11: (TS28, knock-in reporter) PMID:24194600
- Alg14: (TS28, knock-in reporter) PMID:24194600
- Alg2: (TS28, knock-in reporter) PMID:24194600
- Alk (anaplastic lymphoma kinase): (TS23, RNA in situ) PMID:16602821; (TS28, RNA in situ) PMID:16602821
- Alms1: (TS28, RNA in situ) PMID:16602821; (TS23, RNA in situ) PMID:16602821
- Als2: (TS28, RT-PCR) PMID:18558633; (TS28, western) PMID:18558633; 3 more
- Alyref: (TS22, RT-PCR) PMID:16679559
- Amigo1: (TS23, RNA in situ) PMID:16602821; (TS28, knock-in reporter) PMID:24194600; 2 more
- Amigo2: (TS28, RT-PCR) PMID:12629050
- Amigo3: (TS28, RT-PCR) PMID:12629050
- Ampd2: (TS28, knock-in reporter) PMID:24194600
- Amy: (TS28, RT-PCR)
- Anapc1: (TS27, western) PMID:34942119; (TS28, western) PMID:34942119
- Anapc13: (TS28, knock-in reporter) PMID:24194600
- Anapc4: (TS28, western) PMID:34942119; (TS27, western) PMID:34942119
- Anapc5: (TS27, western) PMID:34942119; (TS28, western) PMID:34942119
- Anapc7: (TS28, western) PMID:34942119; (TS28, RT-PCR) PMID:34942119; 1 more
- Angpt2: (TS28, RNA in situ) PMID:16602821; (TS23, RNA in situ) PMID:16602821
- Ank1: (TS23, RNA in situ) PMID:16602821; (TS28, RNA in situ) PMID:16602821
- Ank2: (TS28, RNA in situ) PMID:16602821; (TS23, RNA in situ) PMID:16602821
- Ank3: (TS28, RT-PCR) PMID:29614249; (TS28, RT-PCR) PMID:30995482
- Ankfy1: (TS27, RNA in situ) PMID:15618518; (TS27, RNA in situ) PMID:28588446; 7 more
- Ankib1 (ankyrin repeat and IBR domain containing 1): (TS28, knock-in reporter) PMID:24194600
- Ankk1: (TS28, western) PMID:19853839
- Ankmy2: (TS28, western) PMID:25077969
- Ankrd33b: (TS28, RNA in situ) PMID:15226823
- Ankrd54: (TS23, RNA in situ) PMID:16602821; (TS28, RNA in situ) PMID:16602821
- Anks1b: (TS28, western) PMID:31388001
- Anks3: (TS28, RNA in situ) PMID:15226823
- Anp32a: (TS23, RT-PCR) PMID:28610618; (TS22, RNA in situ) PMID:14681479; 2 more
- Anp32e: (TS28, RNA in situ) PMID:15226823
- Anpep: (TS22, RNA in situ) PMID:14681479
- Antkmt: (TS28, knock-in reporter) PMID:24194600
- Anxa2: (TS28, western) PMID:21518694
- Anxa5: (TS28, RT-PCR); (TS28, RNA in situ) PMID:16602821
- Anxa7: (TS28, immunohistochemistry) PMID:15819996
- Ap1ar: (TS28, knock-in reporter) PMID:24194600
- Ap1g1: (TS28, knock-in reporter) PMID:24194600
- Ap1m1: (TS28, RNA in situ) PMID:11591131
- Ap2b1: (TS22, RNA in situ) PMID:14681479; (TS28, RNA in situ) PMID:16602821; 1 more
- Ap2m1: (TS22, RNA in situ) PMID:14681479
- Ap3b2: (TS22, RNA in situ) PMID:7671305
- Ap3d1 (adaptor-related protein complex 3, delta 1 subunit): (TS28, RNA in situ) PMID:16602821; (TS23, RNA in situ) PMID:16602821
- Ap3s2: (TS28, knock-in reporter) PMID:24194600
- Ap4e1: (TS28, knock-in reporter) PMID:24194600
- Apba1: (TS28, RT-PCR) PMID:30995482
- Apba2: (TS22, RNA in situ) PMID:14681479
- Apbb1 (amyloid beta precursor protein binding family B member 1): (TS28, RNA in situ) PMID:8894693; (TS28, northern) PMID:8894693; 1 more
- Apbb2: (TS28, knock-in reporter) PMID:24194600
- Apc: (TS23, RNA in situ) PMID:16602821; (TS23, RNA in situ) PMID:21267068; 2 more
- Apc2: (TS23, RNA in situ) PMID:21267068
- Apex1: (TS28, northern) PMID:7656403; (TS26, northern) PMID:7656403; 1 more
- Aph1a: (TS23, RNA in situ) PMID:16602821; (TS28, RNA in situ) PMID:16602821; 1 more
- Api5 (apoptosis inhibitor 5): (TS28, RNA in situ) PMID:16602821; (TS23, RNA in situ) PMID:16602821
- Aplnr: (TS23, RNA in situ) PMID:16602821; (TS28, RNA in situ) PMID:16602821
- Aplp1: (TS28, RNA in situ) PMID:16602821; (TS23, RNA in situ) PMID:16602821
- Apoc2: (TS28, RNA in situ) PMID:16602821; (TS23, RNA in situ) PMID:16602821
- Apod: (TS28, RT-PCR) PMID:32559215; (TS23, RNA in situ) PMID:16602821; 1 more
- Apoe: (TS23, RNA in situ) PMID:16602821; (TS28, RNA in situ) PMID:16602821; 3 more
- Apof: (TS28, knock-in reporter) PMID:24194600
- App (amyloid beta precursor protein): (TS22, RNA in situ) PMID:12466854; (TS22, RNA in situ) PMID:14681479
- Aptx: (TS28, knock-in reporter) PMID:24194600
- Aqp11: (TS28, knock-in reporter) PMID:24194600
- Aqp4: (TS28, RNA in situ) PMID:36769371; (TS28, immunohistochemistry) PMID:36769371; 2 more
- Araf (Araf proto-oncogene, serine/threonine kinase): (TS28, northern) PMID:1690378
- Arap1: (TS28, knock-in reporter) PMID:24194600
- Arc: (TS28, RNA in situ) PMID:16602821; (TS23, RNA in situ) PMID:16602821
- Arf1: (TS28, western) PMID:38227057; (TS28, knock-in reporter) PMID:24194600
- Arf2 (ARF GTPase 2): (TS28, western) PMID:38227057
- Arf3: (TS28, western) PMID:38227057; (TS22, RNA in situ) PMID:14681479
- Arf6: (TS23, RNA in situ) PMID:16602821; (TS23, RNA in situ) PMID:15836626; 7 more
- Arfgef2: (TS28, RNA in situ) PMID:16320251
- Arfgef3: (TS23, RNA in situ) PMID:16602821; (TS28, RNA in situ) PMID:16602821
- Arg1: (TS23, RNA in situ) PMID:16602821; (TS28, RNA in situ) PMID:16602821; 1 more
- Arg2: (TS22, RNA in situ) PMID:14681479
- Arglu1: (TS28, RT-PCR) PMID:30698747
- Arhgap10: (TS28, RT-PCR) PMID:33482876; (TS22, RT-PCR) PMID:33482876; 2 more
- Arhgap11a: (TS22, RNA in situ) PMID:14681479
- Arhgap21: (TS28, RT-PCR) PMID:30995482
- Arhgap23: (TS28, knock-in reporter) PMID:24194600
- Arhgap27: (TS28, RNA in situ) PMID:15226823
- Arhgap33: (TS28, RNA in situ) PMID:16777849; (TS28, knock-in reporter) PMID:24194600
- Arhgap35: (TS28, western) PMID:11044403
- Arhgap44: (TS23, RNA in situ) PMID:16602821; (TS28, RNA in situ) PMID:16602821
- Arhgap5: (TS28, RNA in situ) PMID:16602821; (TS22, RNA in situ) PMID:14681479; 2 more
- Arhgef10: (TS28, knock-in reporter) PMID:24194600
- Arhgef11: (TS28, knock-in reporter) PMID:24194600; (TS28, western) PMID:23467409
- Arhgef12: (TS28, western) PMID:23467409; (TS28, knock-in reporter) PMID:24194600
- Arhgef2: (TS27, RNA in situ) PMID:28453519
- Arhgef25: (TS23, RNA in situ) PMID:21267068
- Arhgef7: (TS28, RNA in situ) PMID:16602821; (TS23, RNA in situ) PMID:16602821
- Arhgef9: (TS28, RNA in situ) PMID:11168555; (TS26, RNA in situ) PMID:11168555
- Arid1a: (TS22, RNA in situ) PMID:14681479
- Arid1b: (TS22, RNA in situ) PMID:14681479
- Arid3a: (TS28, knock-in reporter) PMID:24194600
- Arid3b: (TS27, RNA in situ) PMID:15618518
- Arih2: (TS28, knock-in reporter) PMID:24194600
- Arl10: (TS28, knock-in reporter) PMID:24194600
- Arl15: (TS28, knock-in reporter) PMID:24194600
- Arl4c: (TS28, RNA in situ) PMID:16602821; (TS23, RNA in situ) PMID:16602821
- Arl6ip1: (TS28, RNA in situ) PMID:16602821; (TS23, RNA in situ) PMID:16602821
- Arnt: (TS25, RNA in situ) PMID:12502753; (TS23, RNA in situ) PMID:12502753; 2 more
- Arnt2: (TS27, RNA in situ) PMID:15618518; (TS23, RNA in situ) PMID:12502753; 2 more
- Arpc1a: (TS23, RNA in situ) PMID:16602821; (TS28, RNA in situ) PMID:16602821
- Arpc1b: (TS28, RNA in situ) PMID:16602821; (TS23, RNA in situ) PMID:16602821
- Arpc5l: (TS28, knock-in reporter) PMID:24194600
- Arpp21: (TS23, RNA in situ) PMID:16602821; (TS28, RNA in situ) PMID:16602821
- Arrb2: (TS28, knock-in reporter) PMID:24194600
- Arrdc1: (TS28, knock-in reporter) PMID:24194600
- Art1: (TS22, RNA in situ) PMID:14681479
- Artn: (TS23, RNA in situ) PMID:16602821; (TS28, RNA in situ) PMID:16602821
- Arvcf (armadillo repeat gene deleted in velocardiofacial syndrome): (TS23, RNA in situ) PMID:16602821; (TS28, RNA in situ) PMID:16602821; 1 more
- Arx: (TS27, RT-PCR) PMID:31691806; (TS22, RNA in situ) PMID:17953485; 1 more
- Asah1: (TS28, RNA in situ) PMID:16602821; (TS23, RNA in situ) PMID:16602821
- Asb4: (TS22, RNA in situ) PMID:14681479
- Asb5: (TS28, RNA in situ) PMID:16602821; (TS23, RNA in situ) PMID:16602821
- Asb8: (TS28, knock-in reporter) PMID:24194600
- Ascc2: (TS28, knock-in reporter) PMID:24194600
- Ascl1: (TS21, western) PMID:25050931; (TS24, RNA in situ) PMID:19217896; 7 more
- Ascl2: (TS22, RNA in situ) PMID:14681479
- Asf1a: (TS28, knock-in reporter) PMID:24194600
- Asf1b: (TS27, RNA in situ) PMID:15618518; (TS28, RNA in situ) PMID:15226823
- Ash2l: (TS28, knock-in reporter) PMID:24194600
- Asl: (TS22, RNA in situ) PMID:14681479
- Aspa: (TS28, RNA in situ) PMID:16602821; (TS22, RNA in situ) PMID:14681479; 1 more
- Asph: (TS28, RT-PCR) PMID:30995482
- Aspm (abnormal spindle microtubule assembly): (TS28, RNA in situ) PMID:16602821; (TS23, RNA in situ) PMID:16602821
- Ass1: (TS22, RNA in situ) PMID:14681479
- Astn1: (TS28, RNA in situ) PMID:20573900; (TS28, RNA in situ) PMID:16602821; 3 more
- Astn2: (TS27, western) PMID:20573900; (TS27, northern) PMID:20573900; 8 more
- Atad3a: (TS28, western) PMID:24239551
- Atat1: (TS28, RNA in situ) PMID:23275437
- Atcay: (TS28, RNA in situ) PMID:14556008
- Atf2: (TS28, knock-in reporter) PMID:24194600
- Atf3: (TS28, RT-PCR)
- Atf4: (TS28, knock-in reporter) PMID:24194600; (TS27, RNA in situ) PMID:15618518
- Atf6b (activating transcription factor 6 beta): (TS28, knock-in reporter) PMID:24194600; (TS22, RNA in situ) PMID:14681479
- Atf7: (TS28, knock-in reporter) PMID:24194600; (TS23, RNA in situ) PMID:16602821; 1 more
- Atg12: (TS23, RNA in situ) PMID:16602821; (TS28, RNA in situ) PMID:16602821
- Atg13: (TS28, knock-in reporter) PMID:24194600
- Atg16l1: (TS23, RNA in situ) PMID:16602821; (TS28, RNA in situ) PMID:16602821
- Atg3: (TS28, knock-in reporter) PMID:24194600; (TS28, RNA in situ) PMID:16602821; 1 more
- Atg4b: (TS28, RNA in situ) PMID:16602821; (TS23, RNA in situ) PMID:16602821
- Atg4c: (TS23, RNA in situ) PMID:16602821; (TS28, RNA in situ) PMID:16602821
- Atg4d: (TS28, RNA in situ) PMID:16602821; (TS23, RNA in situ) PMID:16602821
- Atg5: (TS28, RNA in situ) PMID:16602821; (TS23, RNA in situ) PMID:16602821
- Atg7: (TS28, RNA in situ) PMID:16602821; (TS23, RNA in situ) PMID:16602821
- Atg9a: (TS28, western) PMID:31142229
- Atic: (TS23, RNA in situ) PMID:16602821; (TS28, RNA in situ) PMID:16602821
- Atl2: (TS28, RT-PCR) PMID:30995482
- Atm: (TS21, RNA in situ) PMID:9697112; (TS28, western) PMID:10716718; 3 more
- Atmin: (TS23, RNA in situ) PMID:16602821; (TS28, RNA in situ) PMID:16602821
- Atn1 (atrophin 1): (TS28, knock-in reporter) PMID:24194600
- Atoh1: (TS22, RNA in situ) PMID:14507778; (TS22, RNA in situ) PMID:16325379; 27 more
- Atp11a: (TS28, RNA in situ) PMID:16602821; (TS23, RNA in situ) PMID:16602821
- Atp1a1: (TS22, RNA in situ) PMID:14681479; (TS28, western) PMID:26911348
- Atp1a2: (TS22, RNA in situ) PMID:14681479; (TS28, RNA in situ) PMID:16602821; 1 more
- Atp1a3: (TS28, knock-in reporter) PMID:24194600; (TS28, western) PMID:26911348; 1 more
- Atp1b1: (TS22, RNA in situ) PMID:14681479; (TS23, RNA in situ) PMID:21267068; 2 more
- Atp1b2: (TS28, western) PMID:28373281; (TS28, immunohistochemistry) PMID:28373281
- Atp1b3: (TS28, RNA in situ) PMID:16602821
- Atp2a2: (TS28, immunohistochemistry) PMID:35036403; (TS28, knock-in reporter) PMID:24194600; 1 more
- Atp2b1: (TS22, RNA in situ) PMID:14681479
- Atp2b3: (TS22, RNA in situ) PMID:14681479
- Atp5f1b: (TS23, RNA in situ) PMID:16602821; (TS28, RNA in situ) PMID:16602821
- Atp5if1: (TS28, RNA in situ) PMID:16602821; (TS23, RNA in situ) PMID:16602821
- Atp5mf (ATP synthase membrane subunit f): (TS28, RNA in situ) PMID:16602821; (TS23, RNA in situ) PMID:16602821
- Atp5mg: (TS28, knock-in reporter) PMID:24194600
- Atp5mk: (TS28, knock-in reporter) PMID:24194600
- Atp5pf: (TS22, RNA in situ) PMID:12466854; (TS22, RNA in situ) PMID:14681479
- Atp5po: (TS28, knock-in reporter) PMID:24194600; (TS22, RNA in situ) PMID:12466854
- Atp6v0a1: (TS22, RNA in situ) PMID:14681479
- Atp6v0b: (TS22, RNA in situ) PMID:14681479
- Atp6v0c: (TS22, RNA in situ) PMID:14681479; (TS23, RNA in situ) PMID:16602821; 1 more
- Atp6v0d1: (TS28, RT-PCR)
- Atp6v0e2: (TS22, RNA in situ) PMID:14681479
- Atp6v1a: (TS22, RNA in situ) PMID:14681479
- Atp6v1d: (TS22, RNA in situ) PMID:14681479
- Atp6v1e1: (TS22, RNA in situ) PMID:14681479
- Atp6v1g1: (TS22, RNA in situ) PMID:14681479
- Atp6v1h: (TS22, RNA in situ) PMID:14681479
- Atp7b: (TS22, RNA in situ) PMID:14681479
- Atp8a1: (TS28, RT-PCR); (TS22, RNA in situ) PMID:14681479; 1 more
- Atp9a: (TS23, RNA in situ) PMID:16602821; (TS28, RNA in situ) PMID:16602821
- Atr: (TS28, RNA in situ) PMID:16602821; (TS23, RNA in situ) PMID:16602821; 1 more
- Atrip: (TS28, knock-in reporter) PMID:24194600
- Atrn: (TS28, knock-in reporter) PMID:24194600
- Atrx: (TS25, RNA in situ) PMID:7874112; (TS27, RNA in situ) PMID:7874112
- Atxn1 (ataxin 1): (TS22, RNA in situ) PMID:8789437; (TS26, RNA in situ) PMID:8789437; 1 more
- Atxn10: (TS23, RNA in situ) PMID:16602821; (TS28, RNA in situ) PMID:16602821
- Atxn3: (TS28, western) PMID:15233999; (TS28, immunohistochemistry) PMID:15233999
- Aup1: (TS28, RNA in situ) PMID:16602821; (TS23, RNA in situ) PMID:16602821
- Aurka: (TS22, RNA in situ) PMID:21440680
- Aurkaip1: (TS22, RNA in situ) PMID:14681479
- Aurkb: (TS28, RT-PCR); (TS22, RNA in situ) PMID:21440680
- Auts2: (TS22, RNA in situ) PMID:19948250; (TS22, RNA in situ) PMID:14681479
- Avp (arginine vasopressin): (TS22, RNA in situ) PMID:17953485; (TS22, RNA in situ) PMID:14681479
- Avpr1a (arginine vasopressin receptor 1A): (TS23, RNA in situ) PMID:16602821; (TS28, RNA in situ) PMID:16602821
- Avpr1b: (TS28, RT-PCR); (TS23, RNA in situ) PMID:16602821; 1 more
- Avpr2: (TS23, RNA in situ) PMID:16602821; (TS28, RNA in situ) PMID:16602821
- Axin2 (axin 2): (TS28, knock-in reporter) PMID:24194600
- Axl: (TS28, RT-PCR); (TS28, RNA in situ) PMID:16602821; 2 more
- Azi2: (TS28, RNA in situ) PMID:16602821; (TS23, RNA in situ) PMID:16602821
- B3galnt1: (TS22, RNA in situ) PMID:14681479; (TS28, RT-PCR)
- B3galt1 (UDP-Gal:betaGlcNAc beta 1,3-galactosyltransferase, polypeptide 1): (TS28, northern) PMID:12633872
- B3galt2: (TS28, knock-in reporter); (TS22, RNA in situ) PMID:14681479; 1 more
- B3galt5: (TS28, knock-in reporter)
- B3gnt2: (TS22, RNA in situ) PMID:14681479; (TS28, RT-PCR)
- B3gnt3: (TS28, RT-PCR)
- B3gnt5: (TS25, RNA in situ) PMID:11384981
- B4galnt1: (TS22, RNA in situ) PMID:14681479
- B4galt2: (TS28, northern) PMID:11145975
- B4galt3: (TS22, RNA in situ) PMID:14681479
- B4galt5: (TS28, northern) PMID:11145975
- B4gat1: (TS28, knock-in reporter) PMID:24194600
- B830012L14Rik: (TS21, RNA in situ) PMID:21706278

Structure: cerebellum
Identifier: EMAPA:17787
Parent terms: part of metencephalon alar plate
Child terms with annotated genes: cerebellum intraventricular portion (20); rest of cerebellum (632); cerebellum dorsal part (4); cerebellum lateral part (7); cerebellum layer (1321); cerebellum vermis (37); cerebellar hemisphere (12); cerebellum lobe (10); cerebellum white matter (159); cerebellum Purkinje cell cluster (45); cerebellum gray matter (922); cerebellum lobule (32); cerebellum fissure (1)
